Organism: Dictyostelium discoideum
Source: Gene Ontology annotations
Aspect: biological process
Evidence codes: IBA biological aspect of ancestor

Genes annotated directly (1):
- DDB_G0272202 (C2H2-type zinc finger-containing protein): involved in, IBA

GO term: protein K48-linked ubiquitination
A protein ubiquitination process in which a polymer of ubiquitin, formed by linkages between lysine residues at position 48 of the ubiquitin monomers, is added to a protein. K48-linked ubiquitination targets the substrate protein for degradation.
Identifier: GO:0070936
Synonyms: protein K48-linked polyubiquitination
Parent terms: is a protein polyubiquitination
